# vesicle-mediated transport

Organism: Xenopus laevis
Source: Gene Ontology annotations
Aspect: biological process
Evidence codes: IDA direct assay; IEA electronic annotation; ISS sequence or structural similarity

A cellular transport process in which transported substances are moved in membrane-bounded vesicles; transported substances are enclosed in the vesicle lumen or located in the vesicle membrane. The process begins with a step that directs a substance to the forming vesicle, and includes vesicle budding and coating. Vesicles are then targeted to, and fuse with, an acceptor membrane.

Genes annotated directly (1):
- popdc1.L (popeye domain cAMP effector 1 L homeolog): acts upstream of or within, IDA PMID:20057356; ISS

Genes annotated directly: acts upstream of or within, IEA (192):
ap1b1.L ap1b1.S ap1g1.L ap1g2.L ap1g2.S ap1m1.S ap1m2.L ap1m2.S ap1s1.L ap1s1.S ap1s2.L ap1s2.S ap1s3.L ap1s3.S ap2a1.L ap2a2.L ap2b1.L ap2b1.S ap2m1.L ap2s1.L ap3b1.L ap3b2.S ap3d1.L ap3d1.S ap3m2.L
ap3m2.S ap3s1.S ap3s2.S ap4b1.L ap4e1.S ap4m1.S arf1.L arf1.S arf3.L arf3.S arf5.S bet1.L bet1.S ccz1b.L clta.L clta.S cltb.L cltb.S cltc.L cltc.S cltcl1.L cltcl1.S cnih1.L cnih1.S cnih2.L
cnih2.S cnih3.L cnih3.S cnih4.L cnih4.S copa.L copa.S copb1.L copb1.S copb2.L copb2.S copg1.L copg1.S copg2.S copz1.L copz1.S cracr2a.S fuz.L gapvd1.L gapvd1.S gga1.L gga1.S gga3.S golt1b.S gosr2.L
gosr2.S hps1.S hps4.L intu.S kif16b.L ldlr.L ldlr.S ldlrad3.L lrp10.L lrp10.S lrp12.L lrp3.L lrp6.L lyn.L lyn.S mon1a.L mon1b.S rab11fip1.L rab11fip1.S rab11fip2.L rab11fip2.S rab29.S rab32.L rab32.S rab38.L
rab38.S rab44.L rabgef1.L rabgef1.S rin1.L rin2.L rin2.S rin3.L rin3.S scfd1.L scfd2.L sft2d1.L sft2d1.S sft2d2.L sft2d2.S snx17.L snx17.S snx27.L snx27.S snx31.S spire1.L spire1.S spire2.L spire2.S sptb.L
sptbn2.L stx10.L stx11.L stx11.S stx12.L stx16.L stx16.S stx19.L stx19.S stx1a.L stx1b.L stx2.L stx3.L stx4.L stx5.L stx5.S stx6.L stx6.S stx7.L stxbp1.L stxbp1.S stxbp3.L stxbp3.S tbc1d12.L tbc1d12.S
tbc1d14.L tbc1d14.S tbc1d20.2.L tbc1d20.L tbc1d20.S tgfbrap1.L tgfbrap1.S tmprss2.2.L trappc1.L trappc1.S trappc4.S uso1.L uso1.S uvrag.L uvrag.S vamp1.L vamp2.L vamp2.S vamp4.L vamp4.S vamp5.S vamp7.L vamp7.S vamp8.L vamp8.S
vps18.S vps33a.L vps33a.S vps33b.L vps41.S vps45.S vps53.L vps53.S vps9d1.L vti1a.L vti1a.S vti1b.S XB5873314.L XB5896658.S yipf1.L yipf2.S zfyve27.L

Genes annotated directly: acts upstream of or within, ISS (4):
kxd1.L, jagn1.L, ykt6.L, popdc1.S

Further genes annotated to more specific terms (177):
cog6.L, sec23a.S, ap1ar.L, snx16.S, cog5.L, nsf.S, snap91.L, snx33.S, yipf5.S, exoc2.L, picalml.S, kdelr2.L, rab7a.L, sgip1.L, trappc10.S, dennd1a.S, sec24a.L, exoc7.L, lin7c.L, gosr1.S, cul3.L, aktip.S, sec22b.S, bcap29.L, sec23ip.L,
snx16.L, yipf7.L, trappc6a.L, golga5.L, tfrc.L, cadps.S, snap91.S, vps50.L, mppe1.L, hook3.S, sytl2.S, eipr1.L, tex261.L, cog1.S, sec24d.S, ap1ar.S, vps25.L, vps35l.S, trappc5.L, dop1a.L, bcap29.S, nsf.L, kdelr3.L, tmem115.L, cux1.L,
spast.L, vcp.S, cope.L, cux1.S, trappc2.S, klhl20.L, vps51.L, cadps.L, blzf1.S, rab14.S, syt7.L, lyve1.L, sec23b.L, snx8.L, pheta1.L, gosr1.L, pheta2.L, ergic3.L, vps35.S, rims1.S, yipf4.L, XB5957062.L, tbc1d23.S, vps35.L, snf8.L,
sec22a.S, sec22a.L, lrp1.L, sytl1.S, sec22c.L, bcap31.L, sec23ip.S, sytl1.L, yipf6.L, exoc3.L, vta1.S, trappc3l.L, sec31b.L, vta1.L, kdelr1.S, pik3r4.L, tfg.S, trappc6b.S, washc1.L, sec24c.L, hook2.L, cadps2.L, sytl2.L, ergic3.S, sec24b.L,
lin7b.L, rims2.L, picalm.S, chmp7.L, trappc10.L, bnip1.L, rims3.S, hip1r.L, dnajc6.S, yipf4.S, scap.S, klhl12.L, lrp1.S, bnip1.S, dop1b.S, ergic2.S, rims1.L, vps28.S, sgip1.S, tex261.S, tmem115.S, vps29.S, trappc3.S, sec24a.S, dnajc6.L,
ergic1.S, kdelr1.L, dop1a.S, aktip.L, bltp3b.L, pikfyve.L, lamtor1.S, spast.S, ap5b1.L, tfg.L, vps51.S, arcn1.L, snap23.L, sec24d.L, cope.S, cadps2.S, atp13a2.L, cul3.S, sec31b.S, sec24b.S, sec24c.S, rint1.L, exoc3l1.L, hip1.S, blzf1.L,
lmbrd1.L, lin7c.2.L, sec23a.L, tfrc.S, becn1.L, sec22b.L, yif1b.S, pef1.L, exoc4.L, picalm.L, tph1.L, hip1r.S, exoc8.S, cog6.S, snf8.S, vps36.L, lrp2.L, exoc3l2.S, trappc2.L, yif1b.L, pheta2.S, vps54.L, pik3r4.S, ergic1.L, trappc2l.L,
tbc1d23.L, trappc6b.L

Identifier: GO:0016192
Synonyms: vesicle transport; vesicular transport
Parent terms: is a transport; is a cellular process
Child terms with annotated genes: exocytosis (26); receptor-mediated endocytosis (22); vesicle budding from membrane (10); vesicle fusion (8); endosome to lysosome transport (5); endosomal transport (42); vesicle cargo loading (1); SNARE complex disassembly (2); late endosome to vacuole transport (5); Golgi vesicle transport (105); multivesicular body sorting pathway (8); vesicle-mediated transport to the plasma membrane (11); vesicle-mediated transport in synapse (5)
